proteasome complex
Arabidopsis thaliana, Gene Ontology annotations

A large multisubunit complex which catalyzes protein degradation, found in eukaryotes, archaea and some bacteria. In eukaryotes, this complex consists of the barrel shaped proteasome core complex and one or two associated proteins or complexes that act in regulating entry into or exit from the core.

Identifier: GO:0000502
Synonyms: proteasome
Parent terms: is a intracellular protein-containing complex; is a endopeptidase complex
Child terms with annotated genes: proteasome core complex (24); proteasome accessory complex (34); cytosolic proteasome complex (1)
Aspect: cellular component
Evidence codes: IBA biological aspect of ancestor; IDA direct assay; IEA electronic annotation; IPI physical interaction; ISS sequence or structural similarity; TAS traceable author statement

Genes annotated directly (55):
- AT1G04810 (26S proteasome regulatory complex, non-ATPase subcomplex, Rpn2/Psmd1 subunit): part of, IDA PMID:20516081; IEA
- AT1G45000 (AAA-type ATPase family protein): part of, IDA PMID:20516081; IEA
- AT1G67250 (Proteasome maturation factor UMP1): is active in, IPI with PBC1, PBD1, PBB1 PMID:34273177
- AT1G75990 (PAM domain (PCI/PINT associated module) protein): part of, IDA PMID:20516081; IEA
- AT1G79210 (N-terminal nucleophile aminohydrolases (Ntn hydrolases) superfamily protein): part of, IDA PMID:20516081; IEA
- AT2G32730 (26S proteasome regulatory complex, non-ATPase subcomplex, Rpn2/Psmd1 subunit): part of, IDA PMID:20516081; IEA
- AT3G26340 (N-terminal nucleophile aminohydrolases (Ntn hydrolases) superfamily protein): part of, IDA PMID:20516081; IEA
- AT4G15165 (N-terminal nucleophile aminohydrolases (Ntn hydrolases) superfamily protein): part of, IEA
- AT4G19006 (Proteasome component (PCI) domain protein): part of, IDA PMID:20516081; IEA
- AT4G24820 (26S proteasome regulatory subunit Rpn7): part of, IDA PMID:20516081; IEA
- AT5G20000 (AAA-type ATPase family protein): part of, IDA PMID:20516081
- AT5G23540 (Mov34/MPN/PAD-1 family protein): part of, IDA PMID:20516081
- AT5G45620 (Proteasome component (PCI) domain protein): part of, IDA PMID:20516081; IEA
- ATS9 (non-ATPase subunit 9): part of, IDA PMID:20516081; IEA
- DSS1(I) (deletion of SUV3 suppressor 1(I)): part of, IBA
- DSS1(V) (DSS1 homolog on chromosome V): part of, IBA
- EMB2107 (26S proteasome regulatory subunit, putative (RPN5)): part of, IDA PMID:20516081; IEA
- EMB2719 (PAM domain (PCI/PINT associated module) protein): part of, IDA PMID:20516081; IEA
- MEE34 (Mov34/MPN/PAD-1 family protein): part of, IDA PMID:20516081; IEA
- PAA1: part of, IDA PMID:20516081
- PAA2: part of, IDA PMID:20516081
- PAB1: part of, IDA PMID:20516081; IEA
- PAC1 (20S proteasome alpha subunit C1): part of, IDA PMID:20516081; IEA
- PAD1 (20S proteasome alpha subunit PAD1): part of, IDA PMID:20516081; IEA
- PAD2 (proteasome alpha subunit D2): part of, IDA PMID:20516081; IEA
- PAE1 (20S proteasome alpha subunit E1): part of, IDA PMID:20516081
- PAE2 (20S proteasome alpha subunit E2): part of, IDA PMID:20516081
- PAF1 (proteasome alpha subunit F1): part of, IDA PMID:20516081; ISS PMID:8264533
- PAF2 (20S proteasome alpha subunit F2): part of, IDA PMID:20516081
- PAG1 (20S proteasome alpha subunit G1): part of, IDA PMID:20516081; IEA
- PBA1 (N-terminal nucleophile aminohydrolases (Ntn hydrolases) superfamily protein): part of, IDA PMID:20516081
- PBB1 (N-terminal nucleophile aminohydrolases (Ntn hydrolases) superfamily protein): part of, IDA PMID:20516081; IEA
- PBB2 (20S proteasome beta subunit PBB2): part of, IDA PMID:20516081; IEA
- PBC1 (proteasome beta subunit C1): part of, IDA PMID:20516081
- PBC2 (20S proteasome beta subunit C2): part of, IDA PMID:20516081
- PBD1 (20S proteasome beta subunit D1): part of, IDA PMID:20516081
- PBD2 (20S proteasome beta subunit D2): part of, IDA PMID:20516081
- PBE1 (20S proteasome beta subunit E1): part of, IDA PMID:20516081; IEA
- PBF1 (N-terminal nucleophile aminohydrolases (Ntn hydrolases) superfamily protein): part of, IDA PMID:20516081; IEA
- PBG1 (20S proteasome beta subunit G1): part of, IDA PMID:20516081
- RPN10 (regulatory particle non-ATPase 10): part of, TAS PMID:10363660; IDA PMID:12671091; IDA PMID:20516081
- RPN12a (regulatory particle non-ATPase 12A): part of, IDA PMID:11826296; IDA PMID:20516081
- RPN1A (26S proteasome regulatory subunit S2 1A): part of, IDA PMID:20516081; IEA
- RPN1B (26S proteasome regulatory subunit S2 1B): part of, IDA PMID:20516081; IEA
- RPN5B (regulatory particle non-ATPase subunit 5B): part of, IDA PMID:20516081; IEA
- RPN8A (RP non-ATPase subunit 8A): part of, IDA PMID:20516081; IEA
- RPT1A (regulatory particle triple-A 1A): part of, IDA PMID:20516081
- RPT2a (regulatory particle AAA-ATPase 2A): part of, IDA PMID:20516081
- RPT2b (AAA-type ATPase family protein): part of, IDA PMID:20516081
- RPT3 (regulatory particle triple-A ATPase 3): part of, IDA PMID:20516081
- RPT4A (regulatory particle triple-A ATPase 4A): part of, IDA PMID:20516081; IEA
- RPT5A (regulatory particle triple-A ATPase 5A): part of, IDA PMID:20516081; IEA
- RPT5B (26S proteasome AAA-ATPase subunit RPT5B): part of, IDA PMID:20516081; IEA
- RPT6A (regulatory particle triple-A ATPase 6A): part of, IDA PMID:20516081
- UBP2 (ubiquitin-specific protease 2): part of, TAS PMID:12663224

Further genes annotated to more specific terms (6):
AT4G04180 RPN12b AT5G57950 RPN13 EIF3E AT1G53780
